# amine metabolic process

Organism: Candida parapsilosis CDC317
Source: Gene Ontology annotations
Aspect: biological process
Evidence codes: IEA electronic annotation

The chemical reactions and pathways involving any organic compound that is weakly basic in character and contains an amino or a substituted amino group. Amines are called primary, secondary, or tertiary according to whether one, two, or three carbon atoms are attached to the nitrogen atom.

Genes annotated directly (2):
- AMO2 (Amo2p): acts upstream of or within, IEA
- AMO1 (Amo1p): acts upstream of or within, IEA

Further genes annotated to more specific terms (3):
- CPAR2_101920 (uncharacterized protein)
- SPE1 (ornithine decarboxylase)
- SPE3 (spermidine synthase)

Identifier: GO:0009308
Synonyms: amine metabolism; cellular amine metabolic process
Parent terms: is a metabolic process
Child terms with annotated genes: biogenic amine metabolic process (2); amine biosynthetic process (1); amine catabolic process (1); cytokinin metabolic process (1)
